Organism: Pseudomonas aeruginosa PAO1
Source: Gene Ontology annotations
Aspect: molecular function
Evidence codes: IDA direct assay

Genes annotated directly (1):
- msbA: enables, IDA PMID:17644517

GO term: ATP transmembrane transporter activity
Enables the transfer of ATP, adenosine triphosphate, from one side of a membrane to the other.
Identifier: GO:0005347
Parent terms: is a adenine nucleotide transmembrane transporter activity; is a purine ribonucleotide transmembrane transporter activity
